Organism: Homo sapiens
Source: Rat Genome Database disease ontology annotations
Evidence codes: IAGP association of genotype and phenotype

Genes annotated directly (1):
- SEC23B (SEC23 homolog B, COPII component): IAGP from ClinVar; IAGP from OMIM; IAGP from ClinVar PMID:19561605; 4 more

Disease: Cowden syndrome 7
A Cowden syndrome that has material basis in heterozygous mutation in the SEC23B gene on chromosome 20p11.
Identifier: DOID:0081003
Synonyms: CWS7
Parent terms: is a autosomal dominant disease; is a Cowden syndrome
